Relations of Homo sapiens CYP2W1 in curated interaction databases, through Pathway Commons

CYP2W1 interacts with BAG1 (IntAct/BioGRID) [PMID 26186194, 28514442, 33961781]; BAG3 (BioGRID) [PMID 33961781]; BAG5 (BioGRID) [PMID 33961781]; CYB5A (IntAct/BioGRID) [PMID 21988832]; HSPA1A (BioGRID) [PMID 33961781]; HSPA1B (BioGRID) [PMID 33961781]; HSPA1L (BioGRID) [PMID 26186194, 33961781]; HSPA2 (BioGRID) [PMID 33961781]; HSPA4 (BioGRID) [PMID 33961781]; HSPA7 (BioGRID) [PMID 33961781]; HSPA8 (BioGRID) [PMID 33961781]; PRKN (BioGRID) [PMID 35256949]; STUB1 (BioGRID) [PMID 33961781]; TUSC2 (BioGRID) [PMID 33961781]; USP19 (BioGRID) [PMID 33961781]; ZBTB26 (IntAct/BioGRID) [PMID 21988832].